microRNA set: 16954537
Species: Mus musculus
Database: miEAA, miRBase Pubmed precursor

microRNAs (42):
- mmu-mir-598
- mmu-mir-673
- mmu-mir-763
- mmu-mir-872
- mmu-mir-667
- mmu-mir-344d-1
- mmu-mir-764
- mmu-mir-1224
- mmu-mir-344d-3
- mmu-mir-770
- mmu-mir-670
- mmu-mir-674
- mmu-mir-873a
- mmu-mir-877
- mmu-mir-761
- mmu-mir-762
- mmu-mir-3059
- mmu-mir-3058
- mmu-mir-1298
- mmu-mir-760
- mmu-mir-511
- mmu-mir-3475
- mmu-mir-671
- mmu-mir-665
- mmu-mir-3099
- mmu-mir-666
- mmu-mir-544
- mmu-mir-344d-2
- mmu-mir-3106
- mmu-mir-1264
- mmu-mir-878
- mmu-mir-759
- mmu-mir-672
- mmu-mir-1249
- mmu-mir-1247
- mmu-mir-653
- mmu-mir-758
- mmu-mir-676
- mmu-mir-875
- mmu-mir-208b
- mmu-mir-1843a
- mmu-mir-668
